NKRF (NFKB repressing factor)
Homo sapiens, ChEA3 tissue library, lung

Content: genes co-expressed with the factor in samples of this tissue

Co-expressed genes (300):
NDC1 HSPD1 DDX21 IARS2 ATIC TSR1 TOMM70 ENTR1 PHKA1 DHX33 GEMIN4 TARS1 VDAC1 MRPS35 URB2 TFAM CCT5 SELENOI SPIN4 CUL4B FAM199X SSRP1 STIP1 CCT7 GEMIN5
EPRS1 PPM1G AIFM1 HSP90AA1 NOLC1 OLA1 AHCY RFWD3 CCT4 PPP1CC RUMY2 CDK1 PTGES3 RRP1B HTATSF1 CCT6A NETO2 ARHGAP11A IRAK1 FH AHSA1 KIF11 FKBP4 MCM6 TXLNG
HSPA9 RBM27 UCK2 BZW1P2 UNG GNPNAT1 DARS2 IMMT SMYD5 NONO UBE2G1 KARS1 SET HMMR ABCF2 LARP1 CCT3 KPNA2 ZNF488 NAA15 ZBTB33 OCRL WDCP SFXN1 KIF4A
METAP1 ECT2 RUMY4 PELP1 PSAT1 NAT10 XPO1 DNA2 C1QBP NAA50 JPT2 TOPBP1 YWHAG RRN3 LRRC59 FANCI EIF2S3 DPH2 SERBP1 PNO1 SASS6 NSUN2 HASPIN CSNK2A2 KDM1A
RACGAP1 NPM1 CDC25A LHX1 SMG8 PAICS TRIM28 NUP205 GCLM CEBPZ ATP5F1B IPO5 YWHAQ EIF4H VANGL1 HEATR1 F2RL1 DEPDC1 CKAP5 EFTUD2 TTK PATL1 CCT8 GINS1 CLUH
EIF5A SF3B3 SLC35F2 HSPA8 CS ATG16L1 AFG2B STRAP KRT80 MTIF2 CCT2 TCFL5 NLN PRC1 U2AF2 SMC2 IPO7 PRPS2 LMNB1 SNRPB TRAP1 RUMY3 ZFP91 ACSL3 CEP55
SLC25A13 SPAG5 MRGBP BZW1 TWF1 SENP3 TCP1 SLC5A6 HSPA4 XPO5 TPX2 CSE1L FOXM1 SMC4 ANAPC1 HDGF ICE1 NCAPH IARS1 PRELID3B CAPRIN1 NCAPD2 INTS13 RPS7 YTHDF1
NUCLEOLIN UBFD1 DNAAF5 LAS1L BOP1 ORC1 TCOF1 MCM4 CDCA5 UTP14A MGME1 DHX9 SMIM13 KIF23 TIMCC SLC38A1 FBXO45 TTLL12 PPP6R1 ABTB2 NUP153 PRMT3 HNRNPL SHCBP1 HNRNPF
EXO1 FIGNL1 URI1 KRT18 INTS7 PLK4 CPOX CARNMT1 NCAPG POLR1B CNOT1 CAD FAM131C KPNB1 GMPS PRMT5 SRPK1 G3BP1 SLC35F3 DTL AKR1B1 PPIL1 LRRC42 PBK EEF1G
NOB1 KIF14 NCBP1 DLAT MTHFD2 LRP8 FEN1 CCNA2 SUPT16H ZWINT KIF2C PCNA HAUS6 XPOT PRPF19 JADE3 SRXN1 BUB1B DDX54 PIGW COIL PABPC1 LIN9 GSR BAG5
ELP1 TRAF3 GRIN2D SORD TWNK PLK1 TSSK5P COASY UBA2 KRT8P35 NQO1 TMPO TICRR RBMX2 STK35 NUP188 GALNT7 RBM12 TRIM16 NUP160 AHCTF1 ZMYND19 PRPS1 RBBP7 TFG
PES1 MRPS27 GTF3C4 PRPF8 CDC23 UTP18 BMS1 ZNF146 MEN1 XRCC6 TOP2A RPUSD1 CENPI DHX40 EPOP FBL EIF3B CUL3 QSOX2 HSP90AB1 RP11-73M18.2 MDH2 CNOT11 PKM LBR
